Organism: Homo sapiens
Source: Harmonizome dataset ENCODE Transcription Factor Targets (part 1 of 4)
Set type: transcription factor
Association: target gene-transcription factor associations by binding of transcription factor near transcription start site of gene
Measurement: transcription factor DNA-binding by ChIP-seq

Genes (10904):
SNORA50C, MIR9-1, ANXA3, SMAD9, FECH, PGD, SLC25A16, FNDC1, LRWD1, GOLT1B, SAMSN1, C12orf57, TIPARP, LGR5, ANGEL1, TPH2, GUSBP4, LRCH1, ADAMTS3, CPLANE1, DTWD1, TNS1, ATG4B, TMEM239, CALU,
SMARCAL1, ARFIP1, SMIM7, LOC284344, UBAP1, SSR4, DIP2A, ZNF503-AS2, SYMPK, PRDM6, ACOT13, LIAT1, PLCL2, GAA, NMI, TMC7, HMGCS1, ANK2, GTF2H2B, PCGF1, FCF1, RIGI, ALDH7A1, MS4A8, FBXW4,
ABHD2, AMBRA1, AIRIM, KLF10, CUL5, CECR2, MCTP1, SEC61G, PRDX6, MPO, MIR4471, NUP188, NDUFB2, LIPC, PSMD12, SNORD36C, CCDC150, RFT1, SUGP1, FAM117B, GGCX, GPATCH2L, PCMT1, LOC154761, RPS19,
SERP1, CAB39, LOC339529, RGS7BP, ETFRF1, ARPC1A, PHF20, MDH1B, DNAJB4, SULT4A1, WWC2-AS2, HHEX, PNISR, LTK, TMT1A, SNORA10, UBE2Q1, COL12A1, TSC22D4, MTX1, MRPL16, PPP1R16B, CLDN1, ZNF345, DEAF1,
CDK13, FRAS1, CENPA, CRISP3, MIR1248, MOB1B, MARCHF8, COPS4, ACAD9, B3GAT3, ADARB2, CENPE, LOC257396, MYCNOS, ATOX1, SNORD18A, ITPR3, LINC00207, STX16, RPRD2, MMGT1, MCOLN1, ATG4A, ZNF429, PLK1,
MAEA, CAPN2, PPP2R2D, TOMM20, CERS6, UQCC1, TSPAN5, LARP7, CHCHD10, NAMPT, ADAMTS20, FBXL12, TBC1D9, ST3GAL6, DYNLT3, PCDH20, FOXK2, CENPS, GPT2, PPT1, MVK, LAGE3, PTMS, HOXA11, YPEL2,
TTC28, RBM6, TRIOBP, SAMD5, PDXK, UIMC1, DCLK1, TAF8, P2RY1, ARIH2OS, STOM, GARS1, SYDE2, CHURC1-FNTB, ARID1B, DESI1, ASXL2, DNALI1, OR4K5, ZMAT3, COPS3, DFFB, LOC286189, NEK2, CASTOR3P,
FSD2, NCOR2, ANKRD24, ZNF304, RAB17, KIAA0319, MICAL3, THOP1, PRKCE, TRMT61B, RPL12, TOGARAM1, CBLN3, AQP4-AS1, IRF2, TMEM184C, PARP6, ALG2, SACK1D, GRSF1, AUNIP, ATRAID, AARS1, TEAD2, MIR130B,
ZNF644, ATP5MG, GLG1, SNX27, NPM3, GBE1, ABCA17P, STX3, MPG, KAZALD1, TMSB4X, MIF4GD, LINC01630, NMT2, SLC31A1, CDCA2, TMEM41A, DNAJC25, CPNE8, GLIS1, DANCR, TMEM237, PDZRN3, STMN3, CH25H,
TXNL4B, BOLA2B, SMAP2, LOC399815, SMC3, ZDHHC14, STBD1, VGF, TGFB3, ADAM23, LCORL, C3AR1, FHIP1B, INA, RPL21P28, DYNLT4, SLC35E4, LOC100505782, FSAF1, DPF2, LPCAT4, TMEM63B, SBK1, TRAPPC12, EXOC3L1,
FGGY, MIR1207, FAM234B, HMBOX1, FER, CARD8-AS1, LRP1, HMGCLL1, RPS6, VAC14, LINC00051, ANO6, CLCC1, SULF2, CPSF2, FOSL2, UCHL3, MAN2A2, GTF2H5, FOXB2, MIR374A, DOCK5, PRADC1, DNAAF19, UBAC2,
STAM2, LACC1, CELF3, PPP6C, MTX3, DLX5, SNORD18B, MAP2K3, ENTREP3, DLX3, ELOVL6, DNAI3, CTU1, SLC44A1, UFSP1, DNLZ, BLOC1S2, HEMK1, MED22, SPRED1, POLR2L, AHI1, ZNF516, REX1BD, LDB3,
PHF13, ARID4B, DPY19L3, NOLC1, TSPAN32, PRIM1, TOMM7, RFPL2, LIN54, GPR137C, PAX6-AS1, BMS1, VPS13A, CDX2, CXCR4, SPRYD4, ABCB10, CNTLN, MPP1, MDH2, CENPL, DCUN1D3, PAN3-AS1, DDX11L1, UBA6,
NPC1, ST8SIA1, TSFM, DNAI1, PPIF, MAP3K13, DNAJC11, CFAP69, SEMA4D, CTNNBL1, FAM219A, YJU2, TBC1D32, GLB1L2, CDIN1, H3P6, VLDLR, FARP2, CREBRF, LY6E-DT, OSBP, SYCP2L, SIPA1L3, TRIM6-TRIM34, SGPP2,
CLCN7, CRYBB2P1, SNORD50B, ABLIM1, SSR1, ZNF3, ZNF503-AS1, ASAP1, CLEC12B, COQ10B, WDR7, MGA, TSLIG3A, SMIM26, SULT1C3, NNMT, SNORD49A, EFHD1, TPTEP1, SLC2A1, CCNT1, SEC24B, MTFR1, TOMM22, LRRC49,
MIR935, LOC643923, PA2G4, FRS3, LOC729506, AMACR, ERCC6L2, SLC6A19, SGCA, TTC32, SPDYC, CEP15, TCEANC2, SNORA17B, HECTD3, ALOXE3, BTBD1, CEP170, MEAF6, ZNF136, MTDH, SLC40A1, CKLF-CMTM1, HPCA, EFCAB13,
CPXM1, SEC22B, MEIS1, RBM19, ZNF598, KLHL18, SCRIB, CTDSPL2, TMEM60, ZNF420, GPC5, PIGB, MTRNR2L8, AFF1, RFC4, CAMK2N1, CAMK1G, COG2, LLPH, CCDC163, TMEFF2, SERPINF2, CBFB, TMEM198, LOC728613,
ANKRD20A4P, ACY3, BCAR3, VEZF1, C19orf48P, FKBP15, FICD, ACE, GYPC, MEF2A, PHLPP1, EVC, LOC643339, TRPC4AP, BLOC1S6, SMDT1, ZNF276, LOC100130987, HOXD13, DOK6, TMEM147, GNRHR2, SMCO4, GSC, SLTM,
SLC9A5, IFIT2, KCTD8, MTMR7, MRPL1, FBXL15, BUD13, RAB3IP, LPAR3, SNORA38, KRTAP5-10, VRK2, ROCK1P1, IKZF3, SNORA56, SRFBP1, CTNNBIP1, COL6A1, SLC25A11, MEGF11, CITED2, CIRBP, HPF1, EIF4A2, PARPBP,
TNIK, NCK1, KIAA0753, MAML2, SOAT1, TRMU, EEF1AKMT2, ZNF230, TMEM175, C1orf115, CMKLR1, TMEM248, FBXL19-AS1, STAG3L4, NANP, E2F7, PLEKHM3, TIGD2, RAB4B, LOC100506730, SULT1C2, UBE2I, TTC23L, TNFRSF21, KIAA0513,
WSCD1, ICAM5, PRKAR1B, SERGEF, EIF3D, FOXG1, POLR3K, STON1, FEM1B, KITLG, DTX3L, MRPL37, TRIM71, SPI1, HSD3B7, POLR1B, SLAIN2, CD70, AGO2, ACADS, MIR561, HSPA1L, TIAM1, SNRPG, POLR3F,
KLHL25, TIMM8A, METTL22, RNF170, OLFML3, PIGP, NDUFS6, RLF, ACER2, POR, ERCC2, KIF22, MAZ, NGRN, MEIOB, GJC1, TCP11L2, SLC25A42, OTUD6B, KLHL11, FMO4, MIR33B, IL2RB, LTBP1, SETX,
MTBP, FIRRM, PRPF38B, ZBTB10, GALNS, MIR3684, SRPK2, BCCIP, USP53, RPL10A, CIMIP6, CERK, PGK1, RTKN2, RFTN2, MIR1226, TSGA10, RAPGEF6, GM2A, MIR4729, NIN, NXT2, CTXN1, MIR3124, IRF8,
MIR3621, TRIP6, ADNP, PDLIM5, SPINT2, CXCL2, NRSN2, ENTPD6, UBOX5, PILRB, PHF12, TPD52L2, INTS6L, CDC42BPG, ZNF624, PKNOX1, TAF1A, SPATS2, TMEM250, TULP2, ZNF22, ZNF319, GGA3, SNAPC3, KIF13A,
GAS1, RPL35, GREB1, PIBF1, KPNA6, PLAG1, CCDC18, MIR1229, EIF4G3, PDE4B, SNAR-A5, COX7A2L, WDR6, GCNT1, NMRAL1, STK25, MIR4472-2, SND1, KDELR2, TCAF2, CLPX, POLE4, GSE1, NIP7, PLXNB3,
GAPDH, GRAMD1C, UTP6, RFC2, GABARAPL1, ALG9, MLH1, TMEM25, NUP62, BCL10, TMEM74, KXD1, PPP1R15A, SPATS2L, KRTAP2-4, COX5A, TBC1D23, ACLY, MIS18A, UBC, TLE3, ISG20L2, TMEM63A, ZNF581, JPT1,
SWAP70, EIF2S3, LRRC8D, SACK1A, SKA2, LOX, CABIN1, FAM174A, CUL2, SYT9, POMZP3, YLPM1, RIC8A, GGH, ZBTB37, NUDT18, CCT3, ECI1, PLEKHH1, UCP2, FGF20, COX5B, RAB36, TIA1, DSC2,
CD99P1, COA7, JDP2, GNB2, GSTK1, MIR632, JUN, SLEAR, PSEN2, SPSB2, MTMR2, DHRSX, GEMIN5, IRX5, DNM1L, ZNF121, MXD3, CDKN2A, LINC00272, CLVS1, SPIN2B, GPD1L, XKR9, GPX8, SNORD26,
TBC1D7, JTB, EMB, LINGO1, MAP3K8, MIR3128, FERRY3, TARS2, WDR47, SMPDL3B, SOSTDC1, TP53I13, TNFRSF10D, IL17RB, FBXW7, MOV10L1, GTPBP10, HTR3B, PSMD3, RNF38, MIR550B1, ALG3, PRR34, TGIF2, PDIA3,
MINK1, NECAB3, DHRS4-AS1, USP35, SAMD15, TMEM11, ADD1, TEX9, TMC8, FREM1, FOXD2, RBM42, ALG8, PARP2, MIR1181, LOC90246, PDAP1, BCAT1, EFNB1, TMEM9, BAAT, STXBP3, GTSE1, PAX2, WDR88,
MICU2, SLC25A44, NOL4, KIF25, TM9SF3, RSRC2, FMO9P, ZHX2, GPATCH2, BCAS3, ROCK1, NUDT16, STUM, SOWAHB, GSDME, VMA22, FAM20C, CRISP2, CCDC7, DNPH1, MGME1, TARS1, MSRB3, TOMM20L, NF2,
PPP1R8, LIX1L, ALG13, P3H2, CPLANE2, ADAMTSL1, ZNF503, PSPC1, EIF5A, TMEM39B, GRN, XYLT1, ZDHHC4, STX10, UPF3A, ADAMTSL2, ITPR1, EXOC8, ZNF26, UQCRC2, HM13, CEP44, SORL1, NICN1, ZNF449,
DYRK2, TUBGCP3, TMPO, SLMO2-ATP5E, UNK, FBLN1, SPAG4, CHST9, GRIP1, CARD16, TSPOAP1, KLHDC8B, C2orf66, RPL13A, HSD17B4, CXorf58, FLRT2, HOXA13, ARHGAP5, ABI2, AKIP1, EPPK1, PIK3C2G, CHRNE, SDCCAG8,
GPX5, RHPN1-AS1, D2HGDH, UQCC6, SSTR4, YES1, OR6K2, SNORA4, FAM138C, RNF26, BBS4, LAMC1, SLC13A5, SLC33A2, ITM2A, CYB561D1, DEDD2, SNORD115-2, FLJ36000, KMT5A, MTCH2, LOC652276, RSPRY1, GET4, FERMT3,
TEDC1, TRIM67, UBAC1, PURA, KRTAP10-7, SH3BP5L, NPNT, DBT, CNPY3, COMT, GTF3C2, PMPCB, TSG1, FGD6, TMOD1, SFXN2, FKTN, SULT2A1, SIRT6, DNAJC10, TYW5, GFRA1, SNORD100, NEGR1, GOLM2,
QARS, GFPT1, FAHD1, FANCE, TMEM51, NUP35, KIF21A, LOC100507346, MTERF4, RNF151, KLHL40, CES5A, HLA-DQA1, LSM11, ANKIB1, BLTP3B, MIR874, MAFG, SULT1A2, LRCH4, PRELID2, SLC35B3, MIR615, VTRNA1-2, C5AR2,
PDK1, GNG5, TMEM132E, SLC7A8, MIR4301, LAMTOR5, DDI2, ELOC, SNHG11, NR2C2AP, MGAT2, CFAP61, SPEF2, LINC02817, TRIM25, CBLL1, SIM1, CRTC1, MARK1, NUBPL, ARHGAP26, CFAP52, PPIE, F5, PYM1,
OR52D1, EIF5B, MIR210HG, CYP1B1, ATG13, ROBO1, STK26, WASHC2A, RPS17, PPCS, IRGQ, TNK1, ERCC6, TEX14, C9orf72, CRYAB, NDUFAF3, DDIT4, MIRLET7I, COMMD1, WDCP, BMS1P4, PPP6R2, MED14, DSTN,
CBFA2T2, SIRT4, DHRS4, ANXA2R, HERC6, ACTA2, RBL2, PASK, HDLBP, SLC7A6OS, KLHDC9, H1-3, H3C14, CLEC16A, NAGLU, SLC10A4, BTBD9, BCL11A, SEPHS1, CRELD1, SP1, ZNF112, LOC653653, C8orf44-SGK3, TTC33,
NPPC, C9orf78, HACL1, SCN3B, CFAP206, SOST, SEC24C, SRI, TWIST1, MED18, ATP2B4, SH3GL2, CCDC13, HIPK3, MICAL2, CITED4, FAM216A, ZNG1E, H2AC7, SGMS2, ZNF271P, DUSP4, C1orf53, MMP13, GLS,
STX8, RAB27A, RBFA, PIKFYVE, RHOU, ACAP2, MIR2110, MKX, CSRNP1, BTF3L4, ZBTB41, LRTM1, JAKMIP2, CCDC148, MAD2L2, LAMP1, B4GALT7, LINS1, PREP, SLC16A14, CTPS1, LONRF3, MYSM1, CRIPT, ITM2B,
HIGD2A, PPWD1, ETV5, SRRD, FAM161B, SNORA71E, G3BP1, ANKHD1-EIF4EBP3, FZD9, CCDC25, TNNI3, KDM5A, MPZL2, PACS2, PDE3B, TAF11, PPP2R3B, GLB1, MACROD1, ASB3, RPLP0, SH3PXD2A, CBR4, PARP1, IDH3B,
ST14, LRRC37A3, EMX1, LRIG1, PDE7A, PGBD2, JRK, INPP5A, ST20, TIMM44, AKAP11, NDP, HNRNPUL2-BSCL2, RNASEH2A, POMT1, TIGD4, NUP85, COQ3, CTSL, RDH10, ZNF440, TASP1, MEF2B, ACTL6A, MIR548W,
NHLRC2, IP6K2, SLC17A9, JAKMIP1, SNORA17A, MEGF9, ZNF302, CYTOR, CMC1, PNP, ZBTB8A, THOC1, MORC4, SNORA11B, MCFD2, ADGRG6, MED17, ARV1, HSPA2, YAE1, SNX18, CBS, GLT8D2, YBEY, RYK,
PLA2G6, C17orf100, C15orf61, CCDC124, METTL26, DNMT3A, TRMT11, MBTD1, TMEM50B, MRPL45P2, PKMYT1, LYZL2, NT5DC2, SLC45A3, NARS1, SLBP, PPM1G, TBPL1, BIRC5, ATP5F1C, SH3GL3, CALCOCO2, SLC7A1, PDE7B, MIR30A,
PCDH18, JRKL, SNORD59A, ATP6V0B, DLG2, LOC100289495, RNF122, MAPK1, PFKL, LRRC56, MIR1265, SNORD105, EXOSC8, ATP8A2, MIR4461, CGB7, CNPY2, SNORA65, LMNB1, FIS1, FXR1, C19orf73, TRIM58, MND1, LCMT2,
GLE1, BDH2, NOBOX, TMEM94, SRSF4, RNF103-CHMP3, RSU1, MIR191, GINM1, NOL3, MIR1205, M6PR, ZNF264, DCK, LBX2, SNORA37, KRT19P2, ZNF280C, RIMOC1, TTLL1, ALDOC, SIX4, NBEAL1, ALDH3A2, LOC100506207,
RSRC1, LIPA, PLPP5, ADHFE1, OGFRL1, SUMF1, ORC2, PCYT1B, RUMY4, INAVA, TSHZ2, CACNA2D3, NEURL4, MYBPC2, SFTA3, MAP2K1, STIM1, GAPVD1, LEKR1, GRIK3, C3orf18, RFWD3, GSTCD, PPARGC1A, PYROXD2,
KIAA1586, SPIN1, GPR22, SUMO1, ZNF576, RWDD4, PRP4K, ARHGEF26-AS1, MIR320A, UBA2, YWHAB, NEK9, HOXA3, CERCAM, LOC100630918, INO80C, DLGAP5, PCDHGC3, DLST, PNOC, LRG1, ZNF398, NCOA5, GEMIN8, HNRNPUL2,
FXYD5, ZMYND12, ORMDL1, LARP4, EWSAT1, SCARNA2, PRPF38A, ZC3H4, MORF4L2, PLAU, CYB561A3, MON1A, MFSD1, UCHL5, MIR4257, MYO1B, ZC3H12C, IPO13, SNORD38B, NFE2L2, APAF1, ATP5PB, PRRT3, SPTA1, FABP6,
INPP4A, CLN3, AIG1, MIR3190, MYH15, ARID4A, WDFY2, NCAPH2, DUSP7, ERO1B, ECHDC1, SNORD65, FHIP2A, KCTD21, MIR4500HG, ZNF567, SLC25A51, DSTYK, PCGF2, DDX27, MTR, SMCR5, NSL1, MBOAT1, CFDP1,
GTF2A2, GTF2H3, MIR2277, ARMCX5-GPRASP2, PPIA, H2BC13, AKR1D1, PDPN, ZNF620, RASAL2, RBMS2, PARM1, RPP14, WASF2, CCDC167, MGAT1, APBB3, RAB34, MIR542, TMEM64, MAGI3, TCF3, RAC2, UGP2, ZNF202,
NRAS, PLEKHG5, EOLA1, SLC16A10, ZNF586, NOM1, UBAP2L, POC1A, SNAR-A10, QSER1, PHGDH, ACAT1, TACC3, POP7, PEX12, PLAT, MED13, LPA, DHX29, PLEKHG7, GRID2, MRPL2, UAP1, RAP2A, TRUB1,
NYX, TSLIG3B, MARK3, GTF3A, CDK8, ACYP1, TBL2, STX18, HACD3, PDCD11, SLC25A19, UQCRC1, TBC1D5, PKP4, DNAJB14, TRIP4, MIR4714, KCTD6, CLSTN2, ZNF280D, MIR3158-1, EFCAB6, PWWP2A, CENATAC, SNORA64,
ACP6, RTCA, NOP16, MTF2, APRT, MRFAP1, STX4, LOC100506990, PEX1, SEC63, MIR21, ZFAND2A, SMA4, TMTC4, TRIP10, TMEM220, MORN2, CSTF2T, CDRT15P3, ANAPC10, ERICH5, PNMA2, ZFAND1, LOC285484, POLR3D,
TFRC, METTL4, GAL3ST4, HOMEZ, METAP1, CCNJL, MIR492, MRE11, PRTG, BCS1L, ZNF251, SAMD10, PRECSIT, ZNF500, HS1BP3, CENPM, SHMT2, MEPE, CCKBR, NEK7, EXD3, PTAR1, GIGYF2, AKAP13, DNAJB12,
ABHD17B, ASB7, PABPC1, ZDHHC2, SHTN1, PSME3, EPHA4, GRB10, CTTNBP2NL, ZNF45, SNAP47, PPIL6, RAET1K, BOLA2, WDPCP, DNAJA1, PKP2, ELK3, PRRG4, MRC2, UBLCP1, USP46, EFNA4, RNF8, CDCA3,
FZD4, GTF2IRD2B, DPP3, NCKAP1L, ABCF2, UNC93B1, NUDT9, GPR183, FAM138F, PMAIP1, SLC2A11, ZBTB25, CNOT10, DDX11, SNORD47, VEZT, EYA1, AKAP8, TET1, NMT1, CIAO2A, SH2B1, ARL2BP, PPP3CB, MIR1279,
ISY1-RAB43, MIR4787, ACBD6, CTCF, LIG4, DUSP14, VRK3, NLGN3, POLR2J4, KYAT3, POLR3A, TMX2, TRIM33, CASKIN2, ANGPT1, HSPB6, TTI2, VPS50, MIR4514, P3H3, PEG10, DMAC2, LYPLAL1, ATP5PF, UNC50,
MRPL51, SEMA5B, ZNF408, ZNF207, MAFA, C5orf24, NDUFAF6, HAS2, SANBR, CTBS, ARID3B, LRP8, CCDC86, TNFRSF10B, SPEN-AS1, FUNDC1, RSL24D1, HELZ2, CITED1, NBEA, PRRT2, AKIRIN2, PHC1, ZNF133, SNAI1,
DPH3P1, SLC33A1, RAP2C, VPS13C, NPRL2, TNPO2, C8G, RPGRIP1L, PHYHD1, RETREG3, RELA, ISOC1, TMEM267, SLC9D1, EIF2B1, ADGRL2, TRIM6, DZIP1, ODC1, DCDC1, MIR4750, BUD23, MTREX, ARRDC3, NT5DC1,
PFN1, BIN3, OSER1, PLCE1, H2BC7, MICALL1, LEMD2, CLDND1, VCAN, EFNA1, RNF139, SLC35A3, TIGD1, PCNP, TRIM22, FAM227B, LOC284648, FBXW11, GLRX2, SWI5, SH3YL1, URGCP, MVP, CYB5R5, CERS5,
MCC, SMG6, PSMD11, EPHX1, SIRT1, CALR, MKRN2, CYP2D6, ATL3, GPBP1L1, SNX14, LEF1, ITSN2, SNRNP27, RRAGA, GINS3, CCDC85C, FANCM, WARS2, GHITM, HOXB7, PCCA, USP18, NAA20, FAM241A,
UHMK1, RCL1, SPTLC1, ZMYM5, CXXC5, PEX11A, C12orf60, PRKN, VDAC2, CCDC83, AQP3, SLC2A4, MST1, ZNF628, APLP2, COTL1, RAB4A, SNORA48, AGPAT1, TYSND1, FBXO27, MPDU1, CLDN12, CDK1, ZDHHC12,
NLN, NFKB1, LMBRD1, MEPCE, CDK7, DAPL1, MIR4329, MIR762, HPN, PRSS27, RPL6, NAA16, RNF44, PRPF6, FBXO10, C22orf46P, XRCC2, MFAP3, ATAD1, GUF1, PGAM1, HOOK3, MAPK7, REXO1, SCML1,
FMN2, LOC401177, CLUL1, SHPK, RARS1, PSAPL1, FDFT1, CRX, HUNK, LOC647323, LNX2, ULBP1, MC1R, PUS7, LOC728730, C1GALT1, BLM, EPS8, SPECC1L, PRPF40A, FOXP1, RNF40, HPS4, RTBDN, DNAJB2,
CSPG5, ADAM8, DNM1P41, MIDEAS, NFE2, LOC285819, G6PC3, NUP155, TMEM129, UBR7, ENDOV, PRKCA, TARM1, RGL2, RANBP3L, TENT5B, NRBF2, TXNDC11, MYO10, GOSR2, IL27RA, ARHGAP21, PAXBP1-AS1, SSR3, SMIM10,
MSL3, MBTPS2, TMEM168, SLITRK5, GNG12, CASP9, DONSON, FBXL18, MIS12, CLASRP, PAXBP1, RPP38, GALM, NUMB, KRT8, PHIP, TMEM53, PFKFB2, H2BC12, AQP8, LY6K, SCAF1, SLC38A2, ZNF566, SPOUT1,
LINC01600, DEFB114, NTRK1, RAB3D, ADPRHL1, KLHL8, GARIN2, NIF3L1, LATS1, RSPH4A, IKBIP, SNAR-A7, PHTF2, PCNA, NSUN5P1, GRK3, ADAT3, NCAPG, RPH3AL, ARGFXP2, CYP26B1, VWA5B2, LUZP6, CCDC57, CREM,
PPP1R9B, RIOK2, RHEB, RPL23AP53, GEMIN7, DALRD3, SENP3, COL24A1, MCRS1, CNNM3, THEM4, LETM2, SELENOP, TMEM126B, TCAP, PARP12, NOD1, TTC14, CWC22, PRR15, AMOT, SLC10A7, MUS81, CMTM4, NR2E3,
GOLGA5, RNFT1, CCNG1, RADIL, MRPL24, PPP1R12A, SPARC, AP3B1, MPP3, PGM1, SCAF11, LOC100507217, BRINP3, CALCRL, RNF169, MIR663A, ORAI3, LOC283731, OSTF1, MTARC2, ZNF607, UQCR11, ABT1, ZBTB40, DACT1,
EIF4EBP1, DSEL, NDC80, ZNF585B, HABP4, RBM15, FTO, USP40, BAGE2, PHOSPHO2-KLHL23, IFIT3, CYCS, SNORD45A, MIR3654, WDR31, NOP10, TENT2, FRRS1L, KLLN, CYP7A1, UBTD1, SNRNP25, NHERF2, RAMAC, LARP6,
DIAPH1, CPSF1, NAE1, LRRC17, DNAJC16, EXO5, JMJD1C, NLGN1, MIR148B, FOS, EPS15, SNX4, LOC389247, ADAM10, SLC22A4, PTCD2, PAIP2B, SLC25A37, SRR, H2AC4, ACTR1B, SRCAP, BRPF3, PLPBP, HEXIM2,
WT1-AS, WNT3, MAPK3, FMC1, SLC25A28, STAC, CEP152, AVPI1, H3C4, NEIL2, LARGE1, CCNYL1, MAP3K11, EPOR, PPP4R3A, ERICH6, GXYLT2, ONECUT2, MTHFD2, MIR30D, CLK2, ARPC4-TTLL3, MIR4280, CCDC89, ZNF584,
DNAH14, HAUS2, CFAP57, SPECC1, KIF1A, ZNF410, SEPT5-GP1BB, PI4K2B, KRTAP20-4, RARS2, FAM86B2, CHPF2, TRAPPC14, TMEM63C, KMT2E, SNAPC5, LINC00596, DPM3, BAZ2B, CTDP1, CIBAR1-DT, SASS6, DENND5B, CADM1, SCO2,
TPRA1, TTLL7, CLGN, SSMEM1, CNOT6L, POM121C, LOC100505795, TRAF7, DSG2, SRSF10, SNORD115-3, LOC100288181, SNRPD1, INKA2, H2BC21, SNX10, POGLUT1, PRDX3, NECTIN2, CPA4, SERINC4, SBDS, SNORD58A, MIR3613, TYW1B,
ABHD14A-ACY1, MIR3675, CHMP2B, BARX2, CPQ, UBQLN1, ZNF547, LINC02880, LOC100132356, YPEL5, UBXN6, TUSC3, IRF2BPL, RTL9, USP15, EEF1E1-BLOC1S5, LPCAT1, ZNF564, AGBL3, FLJ13224, CCS, SMPD2, PARP9, TM9SF1, ST3GAL5,
RDH13, B4GALNT1, PCOTH, JOSD2, TMEM17, HOXD8, RAC3, DUT, DNAJB1, GGN, PSMD9, PCBP1-AS1, SEMA3A, UBXN4, TBCEL, MIR484, TAX1BP1, METTL18, STK38L, SLC25A13, TFPT, NEFL, CRYBA2, DCAKD, NKX3-2,
MOB3A, PEMT, PTGR1, BAGE3, RHBDL1, COPA, PDS5A, CETN3, TP53INP1, L1CAM, CLDN7, MAPDA, IFT56, SPAG7, DDX17, C11orf24, PDLIM1, TRIM9, ASPHD1, SMG8, ARSK, SOX9, HRK, SNORD74, HELLS,
EPHX4, MIGA1, GLI4, BROX, FBXO28, RPL32P3, TAGLN2, OVCA2, MTHFD1, HIRIP3, MIR141, ZNF148, UBE2L3, PCDH1, WDHD1, RIOK3, NR4A3, FPGS, DQX1, TRPT1, PLS3, ALCAM, CDC6, RAD9A, NEK4,
ARHGEF28, OLIG2, MBD5, ERLEC1, TBC1D4, ELL3, ATG16L1, PHPT1, PSMC3, GPR158, IDE, ERP44, TTLL13, TMEM216, CDKL5, SKP1, POLR1E, RAB10, TLR1, TRNT1, PAN2, PLPPR1, CYB5B, COX7C, RUSC2,
PEX39, RAD21-AS1, MEX3A, BTK, THAP12, GLOD4, PSMD7, UBTF, MPRIP, CDKN2D, HMOX2, CCDC140, CSF1, SFMBT2, PXT1, GRK4, H2AZ2, ME2, ZNF35, GANC, SEM1, ALX1, RAB9B, DRD2, WDR5B,
FDXACB1, SLIRP, CD68, DAZAP1, ICAM4, CILK1, LCMT1, EFCAB7, ATIC, GAP43, NDC1, PIGW, SNAR-A1, ARGLU1, SIX5, ZC2HC1C, ZNF354A, CCT5, PABIR1, CRYBG1, PTGR3, GNAI3, OSGEP, ZNF490, SYAP1,
ELOVL7, ATP2A2, PPAN, COIL, RNF138, ZNF629, BORCS5, NMRK1, TP53I3, MRPS27, NENF, EXPH5, ARMCX6, NGDN, SNAR-A9, FDXR, FSIP2, HERC1, LOC100130880, ZNF506, PTPN4, METAP1D, TMED7, RAI14, CDK2AP2,
AURKB, UGGT2, ESPN, SLC25A45, NIPSNAP3B, PDE11A, ZNF189, SUB1, ANXA2, DPH7, TJP1, ATAD2B, LOC152225, NAA50, SNORD78, GLT8D1, KLC4, ZBTB20, B9D2, DCAF7, KRT19, SETD2, BAZ2A, MOSPD1, FUCA1,
FST, PGAP3, RAB11B, FEZF1, TPD52, SYT1, DUS2, LSM14B, S100P, GGACT, FCHSD2, PRKRIP1, NR0B2, WASHC2C, RNF146, SYCP2, TCEANC, CPEB2, ZNF396, INTS14, SLC38A9, SGO1, PALM, PPM1L, ACTR6,
SLC2A12, RRAGB, DCAF5, OR6B1, KCNK13, IDI1, IFT122, RAD23B, SLF1, TCTN1, LRP1B, EXOSC3, RCC2, RNF6, MIR4688, SETD1A, ZNF263, METTL3, SRA1, MIR4638, PFKM, MAB21L3, PTPN11, EPB42, MIR3193,
STC2, JCAD, PMS2, REEP4, TNFRSF1B, LSM14A, NAPEPLD, UTS2B, ACY1, CASS4, TXNDC15, ZNF568, AP4S1, ZFAND3, MIR1469, HAGH, MICALL2, ARHGAP4, CCDC169, SVIL, MIR611, PSMC6, TK1, BBS1, C22orf39,
IL12B, ACHE, KIF3B, FANCA, ATXN2L, SSU72, HMGA1P7, DRAP1, LRRC75B, SULT1C4, PSMA6, PMCH, PITPNB, ZNF195, ATP11AUN, SYNJ2BP, HSPA8, BBS2, QNG1, WDSUB1, CAST, ABCB4, RCC1, MAML1, DHRS7B,
MICOS10, HNRNPH1, SLC22A15, TSNAXIP1, SLCO4C1, NUDT15, TNFSF4, ZNF143, MYH7B, ZNF630, NIPAL2, CDK5RAP1, PLSCR4, RUFY3, FLII, EML6, POLQ, TMTC3, SYT7, VMO1, CSDC2, GPN2, RILP, ANKRD46, VTA1,
MCTS2, ST7-AS1, PABPN1, ESPL1, CDC23, MRPS24, RHEBL1, SLC25A30, HSD17B12, CISD2, FUT8, COASY, FNBP1L, ZNF165, MAU2, AKR1A1, SCLY, KRR1, PDE4DIP, PRMT1, DIDO1, ADAM9, MEOX2, TYW2, ECE2,
ACTRT3, GPM6B, WASHC3, TXN2, TBCA, MFN1, PRDX2, TMX4, RNF123, USP16, ANXA5, SERAC1, PLEKHA8P1, GATA4, SERPINB1, MIR4792, EMC4, SCGN, LOC728743, SLC7A2, MIR143, SLC75A1, UBIAD1, TMEM138, SUCLG2,
NFU1, CDCA7, LYL1, SOCS2, CCDC180, DNAJC25-GNG10, FOXM1, SDSL, PHLDA3, PIH1D2, SBDSP1, ACOX3, RBBP5, HOXD11, HIBCH, MIR4646, GULP1, CDC42EP3, SYNM, C4orf36, PRR14L, PPP2R3C, SNU13, RASA2, ARL15,
RASGEF1C, SH3BGRL2, MIR659, LCP1, PPP1R12C, ATAD2, WDR74, H2AC20, AGPS, CASK, MT1X, CCPG1, PAPSS2, IMPACT, SPRR2A, FGL1, COPS2, CLP1, BORCS8-MEF2B, IKZF5, CYP20A1, RIC8B, BASP1, DYM, FAM124B,
STAT3, HFM1, FAM201A, SNAI3, FUS, AK5, GLA, SERBP1, ARPC5, XKR8, MRS2, GATAD2A, MCM3AP, TSTD2, TATDN1, MIR186, OFD1, POU4F1, ARHGAP29, SUN1, POLR1C, ZBED8L, EWSR1, ACP5, EAF1,
HMGN1, OSGIN2, NACA, SAP30BP, SMURF2, KCTD13, RUVBL2, IFI30, MIR1224, DYNC1LI2, VWA5B1, CCDC63, MTFP1, ZNF470, MIR3917, ZNF441, HROB, PSMD14, LOC440600, CTC1, G3BP2, DCBLD1, CEP68, MAPKBP1, HADH,
YIPF1, PYROXD1, JAGN1, FAM174C, EGLN2, ATP6V1G1, LRCH3, CENPV, MTERF3, PROX1, SS18, RRAGD, SNAR-A8, GUSBP1, PIAS1, SLC39A8, DVL1, SMC6, GID4, OSTM1, SNAPC2, MRM3, CCDC141, RRP8, NR2C1,
TMEM185A, GALE, MINDY1, DZANK1, RPL36, SMG7, PDK2, HSBP1L1, LCLAT1, POLR2A, HTR2B, USP12, EME1, PAIP2, POLR3G, XPO1, MRFAP1L1, ASS1, EMC2, GRK5, HIVEP2, B4GALT4, H4C15, ADSL, USP36,
MIR4505, HEATR1, CNPPD1, SNORD61, UBXN2B, UBE2Q2P1, IDH2, MIR4741, RCAN1, TMEM109, HIF1A-AS2, UTP25, MED30, PDIA4, STK10, CYP2J2, RFESD, GJA3, JARID2, SPTY2D1, RPE, CSTPP1, HEXD, PPP2R2A, TSHZ1,
SLC25A48, DNA2, SNORD72, STOX1, PDGFD, KATNA1, TRMT1, PTPRF, FLNC, PTRH1, DNAJC27, OIP5-AS1, NFATC4, LOC153910, METTL21A, SORBS1, ECM1, STK11IP, SUV39H2, ETNK1, RARB, RUSC1-AS1, ZNF280B, RRN3P1, MIR4666A,
RANBP1, WDR12, APTX, LMCD1, CBX5, XBP1, RPL8, PSMB3, PCDH7, CDH7, CDK5RAP3, WDR5, BCL7C, ZIC5, RPS5, CCZ1, CYP17A1, SDC2, FLVCR1-DT, DYRK3, PRKAG3, RIF1, COG7, SNAPC1, FYN,
RAD23A, MAST4, DCTPP1, LRRC8A, GPATCH3, YWHAH-AS1, PCOLCE2, TPRKB, UBE2L6, MTHFSD, GOLM1, CTTN, ST20-AS1, RNF217, NDRG1, DHRS11, FAM184A, MIR4665, CDC123, GASK1A, EEF1AKMT1, MIR3184, DIP2C, ABCE1, MED12L,
PPP1R21, WDR44, AKIRIN1, UBE2G1, FTL, C20orf141, LUC7L3, DNAJC30, SEMA3E, ELMOD3, IDNK, ELSPBP1, ENPP3, ARSB, ANAPC5, ZMAT2, SNHG9, LOC100289511, LZIC, ASGR1, WRAP53, C15orf40, SNF8, MBOAT7, RBM43,
ABHD5, SCD, MAGI2, TPGS2, NDUFA10, RBM45, ATG16L2, MXRA8, RAB3C, ZNF146, TPD52L1, TXNDC12, GPRASP3, CAMTA1, RASA4, ICE2, SRP9, ACTBL2, PAPSS1, CFAP20DC, PIP5KL1, PLXDC2, STX2, PRCC, MSL3B,
RORB, BOLA1, MRPL46, S100A2, PSCA, VWA8, FOLH1, PLEKHA5, PHLDA1, NOP58, CLVS2, TRAPPC2, AIP, DRC12, NUDCD1, MIR4651, NDNF, HOXB13, MID1, CBR1, CUL4B, LYSET, RPS15, CES3, CCT6A2P,
ZNF444, CCDC51, LSM7, POGLUT3, SNRNP70, CACUL1, ADAMTS1, GYPA, PHKB, NAF1, PKD1L2, GOLGA1, WHRN, SNAR-A4, DGAT1, OPA1, IMPA1, SUGP2, UBASH3B, FKBP2, CYTH2, EML2, ERBB3, TAF10, PPP2CB,
RAD54B, QRFPR, NUDT19, MRPS11, LINC00304, PALM2AKAP2, WIPF3, UBE2E3, RGS2, ATP5MF, ETV2, SNHG20, FKBP7, INTS9, NXNL2, USP6NL, SNORA26, RERG, SLC25A20, CDKN1A, FGFRL1, TDG, SCAF4, USP42, RAN,
NRM, OR2T1, SPATA2L, CGGBP1, LIMS1, ATP23, MRPL10, THOC2, ERV3-1, DDA1, FBXO30, TUBA1C, ALS2, ECE1, PTPRK, ZBTB21, LARS2, YKT6, ERBIN, EXOG, NOTCH2NLA, OXA1L, AGTR1, PYGB, NDUFA1,
ATP1B1, FLJ36777, PPIG, SORT1, TRIM62, RASSF3, FBXL21P, RBMX, POLB, NMD3, NSG1, USP38, SNORD29, MCM10, SNORA67, PLAAT5, THAP3, CIAO2B, CLDN23, FBXO36, PIK3R1, WDR48, RPLP2, MTRES1, DCUN1D2,
DGUOK, TMEM116, LOC100505549, PSMD5, MZT1, PITPNC1, POLR2J, UBE2F-SCLY, PNLIPRP2, DDB1, OTUD1, SNX6, SLC35A1, FBXL14, TJP2, STRN, ACOT2, CFAP299, SLC16A1, TRIB2, USB1, ATR, NBPF3, WDR73, OCLN

Gene list: TRIM28
tripartite motif containing 28. The protein encoded by this gene mediates transcriptional control by interaction with the Kruppel-associated box repression domain found in many transcription factors. The protein localizes to the nucleus and is thought to associate with specific chromatin regions. The protein is a member of the tripartite motif family. This tripartite motif includes three zinc-binding domains, a RING, a B-box type 1 and a B-box type 2, and a coiled-coil region. [provided by RefSeq, Jul 2008] (NCBI Entrez Gene Database, 10155)
Link: http://www.ncbi.nlm.nih.gov/gene/10155
